Organism: Rattus norvegicus
Source: SMPDB, Enrichment Map gene sets
Note: members projected from human orthologs

Genes (6):
Prkacb, Ppp1ca, Gngt1, Gnb1, Creb1, Htr6

Pathway: Excitatory Neural Signalling Through 5-HTR 6 and Serotonin
Identifier: SMP0000312
